# Simeprevir

Organism: Homo sapiens
Source: Enrichr library MAGMA Drugs and Diseases
Set type: genes mapped to variants associated with a trait
Resource: https://github.com/nybell/drugsets/tree/main/DATA/GENESETS

Genes (9):
- SLCO1B1 (solute carrier organic anion transporter family member 1B1)
- CYP2C8 (cytochrome P450 family 2 subfamily C member 8)
- IFNL3 (interferon lambda 3)
- CYP1A2 (cytochrome P450 family 1 subfamily A member 2)
- CYP3A4 (cytochrome P450 family 3 subfamily A member 4)
- CYP2C19 (cytochrome P450 family 2 subfamily C member 19)
- SLCO1B3 (solute carrier organic anion transporter family member 1B3)
- IFNL4 (interferon lambda 4 (gene/pseudogene))
- ABCB1 (ATP binding cassette subfamily B member 1)
